# L3MBTL4 (L3MBTL histone methyl-lysine binding protein 4)

Organism: Homo sapiens
Source: ChEA3, GTEx co-expression library
Content: the 300 genes whose expression follows the factor's most closely across GTEx samples

Co-expressed genes (300):
PGAP2, CSNK2A2, PAQR7, DCST2, MBTD1, PHLDB3, TYSND1, HOOK1, CSNK2B, GPC2, KRT10-AS1, ESPN, LINC01343, SACK1F, DCST1, MOV10, SDR42E1, SPPL3, DIS3L2, ADNP2, TEX264, MFSD2A, ZMYM2, TMEM254, ERG28,
SPTLC3, CAMSAP3, CLDN1, GEMIN4, LYPD6B, ZNF57, LINC00592, LINC01514, GPRC5D-AS1, ARL4A, DUS3L, OTUB2, BTBD16, CTSV, TOP1MT, PPFIBP2, LMNTD2, CXADR, ZNF563, POU2F3, XPNPEP3, LINC00174, KDM3A, KIFC3, UNC93A,
MBD1, SDC1, TUFT1, DHRS4L1, IRF6, GSTO2, LINC01254, OVOL1-AS1, SGPL1, TMEM45A, TTC39C, CERS3, ETNK2, RNF41, WNT3, PARD6G, TFAP2A, KRT80, RANGAP1, IL20RA, GATA3, PERP, MVK, MICAL2, ADGRF4,
CTNNBIP1, DSC3, ZBTB5, DMKN, C3orf52, REEP4, RDH12, DSP, TINCR, BNIPL, NECTIN4, SMPD2, ABCA12, KRT1, KLC3, PKP1, ERGIC3, AADACL2, NIPAL4, PRR22, POF1B, DSC1, SH3RF2, KDM5B, ADGRF2P,
REEP6, TBC1D32, LIPK, SPIN2B, KRTDAP, KRT10, GJB3, GPBP1L1, LRRC37A11P, SDR9C7, SBSN, WDFY2, BPIFC, PCAT6, ARID2, TOP6BL, ARHGEF5, SACK1B, HOPX, DSG1, COL17A1, SRRT, JUP, CLEC2A, ELL3,
SLC10A6, TGM5, ZNF750, WFDC5, ANKRD18A, PIGV, LY6G6C, ZMYND19, GJB4, HS3ST6, FOXN1, PSORS1C1, ACER1, AACSP1, ACVR1B, TRIM66, IL20RB, PLA2G4F, TMPRSS13, ZDHHC3, LGALS7, PTPN13, RNF168, ATP6V1C2, EFNA3,
IL36R, LIPM, ZNF711, TRIM29, TP63, EDDM13, TLCD3A, CCDC150, OVOL1, ACP4, THEM5, SACK1C-AS1, TFAP2C, SERPINA12, SLC39A2, SERPINB5, KDM5A, CYP39A1, WDR20, ANKLE2, NMNAT3, MYCL, NKPD1, CAPNS2, PAK4,
SACK1G, ZNF433, LINC00640, DEGS1, EFNA1, C1orf159, MAP3K1, DALRD3, MOSPD3, IGFL2, ARHGEF19, ATF7IP2, ALOX12B, NUP62CL, PHF8, LINC00885, UTP18, CARD14, RORA, RNF39, PLA2G4E, ETV3, PPP1R13L, SERPINB7, DPH3,
DHCR7, ALOXE3, KRT77, CASP14, TRPM1, CAPZA2, IGSF9, PSAPL1, LRP4-AS1, FBF1, SACK1C, CYP4F22, TTC12, TNFRSF19, AQP5, ESRP2, CNTROB, KLF4, ARL6IP5, BRD1, KLK5, ANKMY1, ALDH3A2, ANXA9, TTC7A,
AK8, LINC00112, TMPRSS7, RDH13, RNF227, KCNK7, NR6A1, KLRF2, EXPH5, SGCB, EPHX3, WNT4, KLK7, DNMT3B, GATAD2A, PGLYRP4, TMEM134, DLX5, CLDN34, RORA-AS1, SMG7, UBE2L3, CDHR1, BCL2L10, SETD4,
FBRS, RALGPS2, LINC02247, BRME1, LINC02367, LAMB4, SIK1, UGT3A2, DNAH14, VANGL2, IGFL3, PPP1R14C, RAB38, NAA10, ZEB1, MAGI1-IT1, KRT14, GRAMD1C, LINC01229, IFFO2, CBX2, OARD1, ETV2, FANK1, MLIP-IT1,
SYNE2, LINC01805, TNS4, HPS4, SPTBN2, NELFA, PGLYRP3, ASB9, GAN, MSH5, TSNARE1, GDPD4, GRHL2, STPG3, CENPU, CWH43, ANKEF1, OVOL2, SPACA9, ADCY10, DLX3, GPR87, IFT122, NFRKB, WDR90
